actin cortical patch localization
Sus scrofa, Gene Ontology annotations

Any process in which actin cortical patches are transported to, or maintained in, a specific location. An actin cortical patch is a discrete actin-containing structure found just beneath the plasma membrane in fungal cells.

Identifier: GO:0051666
Synonyms: actin cortical patch localisation; establishment and maintenance of actin cortical patch localization
Parent terms: is a cellular localization
Aspect: biological process
Evidence codes: IEA electronic annotation

Genes annotated directly (1):
- BIN3 (bridging integrator 3): involved in, IEA
